GO term: regulation of high-density lipoprotein particle assembly
Species: Sus scrofa
Database: Gene Ontology annotations
Description: Any process that modulates the frequency, rate, or extent of high-density lipoprotein particle assembly. High-density lipoprotein particle assembly is the aggregation and arrangement of proteins and lipids to form a high-density lipoprotein particle.
Identifier: GO:0090107
Parent terms: is a regulation of protein-containing complex assembly; is a regulation of multicellular organismal process
Regulates: regulates high-density lipoprotein particle assembly
Child terms with annotated genes: positive regulation of high-density lipoprotein particle assembly (1)
Aspect: biological process
Evidence codes: IEA electronic annotation

Genes annotated directly (1):
- LCAT (lecithin-cholesterol acyltransferase): involved in, IEA

Further genes annotated to more specific terms (1):
- ABCA1 (ATP binding cassette subfamily A member 1)
